Organism: Homo sapiens
Source: DisGeNET, curated associations
Class: Disease or Syndrome

Associated genes (5):
- AKR1C1 (aldo-keto reductase family 1 member C1): score 0.30; CTD; 1 papers
- AKR1C2 (aldo-keto reductase family 1 member C2): score 0.30; CTD; 1 papers
- HSD17B3 (hydroxysteroid 17-beta dehydrogenase 3): score 0.30; CTD; 1 papers
- LHCGR (luteinizing hormone/choriogonadotropin receptor): score 0.30; CTD; 1 papers
- AKR1C3 (aldo-keto reductase family 1 member C3): score 0.30; CTD; 1 papers

Disease: Hermaphroditism
UMLS: C0019269
